Phenotype: Thyroglossal cyst
Species: Homo sapiens
Database: Human Phenotype Ontology gene annotations
Description: An abnormality of the thyroid gland owing to the presence of a fibrous cyst resulting from the persistence of the thyroglossal duct.
Identifier: HP:0010518
Synonyms: Thyroglossal duct cyst
Parent terms: is a Abnormal thyroid morphology

Genes with this phenotype in their diseases (2):
- FEM1B (fem-1 homolog B): neurodevelopmental disorder with behavioral, ear, and skeletal abnormalities (OMIM:621263, 1/2)
- MID1 (midline 1): Opitz GBBB syndrome (ORPHA:2745, very rare)
